glucokinase activity
Dictyostelium discoideum, Gene Ontology annotations

Catalysis of the reaction: ATP + D-glucose = ADP + D-glucose-6-phosphate.

Identifier: GO:0004340
Parent terms: is a hexokinase activity
Aspect: molecular function
Evidence codes: IDA direct assay; IEA electronic annotation

Genes annotated directly (2):
- glk (hypothetical protein): enables, IDA PMID:15643062
- DDB_G0281523 (hypothetical protein): enables, IEA
